PMC2946283-1471-213X-10-98-S8.XLSX-Table S16 UP In iPS-BC Vs iPS-Unnamed 2
Homo sapiens, Enrichr library Rummagene signatures

Study: PMC2946283
Set type: gene sets mined from supplementary tables of open-access papers
Resource: https://rummagene.com/

Labelled up (1050):
A2M, ABCA1, ABCA8, ABLIM1, ACKR3, ACOX2, ACSS2, ACTA1, ACTA2, ACTC1, ACTG2, ACTN2, ACYP2, ADAM19, ADAMTS1, ADAMTS6, ADAMTS9, ADAMTSL2, ADARB1, ADGRA2, ADGRG1, ADGRG6, ADPRHL1, ADRB2, AEBP1,
AFAP1, AFAP1L2, AFF3, AFF4, AGT, AGTR1, AHNAK, AKAP13, ALDH1A1, ALDH1A2, ALDH5A1, ALOX5AP, ALPK2, AMHR2, AMOT, AMY1A, AMY1B, AMY1C, AMY2A, AMY2B, ANGPT1, ANGPT2, ANGPTL2, ANKRD10, ANO1,
ANO6, ANTXR1, ANTXR2, ANXA1, ANXA2, ANXA2P2, ANXA8, ANXA8L1, APLNR, APLP1, APOBEC2, APOLD1, APPBP2, ARHGAP28, ARHGDIB, ARHGEF17, ARHGEF3, ARID5B, ARL2BP, ARL6IP5, ARMCX3, ARMCX6, ARRDC4, ART3, ASAP1,
ASXL1, ATF3, ATOSA, ATP11B, ATP1B1, ATP2A2, ATP2B4, ATP6V1G2, ATP7A, ATP7B, ATP9A, ATXN1, AXL, B2M, BACH2, BAG3, BAMBI, BBOF1, BCL6, BDKRB1, BGN, BHLHE40, BIVM, BMI1, BMP1,
BMP2, BMP4, BMP5, BMPR2, BNC1, BNIP3, BNIP3L, BORCS7, BPNT2, BTG1, BTG2, C1QTNF1, C1QTNF6, C7, CACNA1C, CACNB2, CADM1, CADPS, CALB2, CALD1, CAMK2A, CAMK2B, CAP2, CAPN3, CASZ1,
CAV2, CAVIN1, CBLN2, CBX4, CCDC141, CCDC183, CCDC184, CCDC3, CCDC50, CCDC92, CCDC9B, CCL2, CCN1, CCN2, CCN4, CCND2, CCND3, CCNG2, CCPG1, CCSER2, CD14, CD248, CD36, CD44, CD47,
CD59, CD99L2, CDC42EP5, CDH11, CDH2, CDK19, CDK20, CDK6, CDKN1A, CDX2, CEBPD, CELF2, CEMIP, CEP112, CEP19, CERS6, CHD9, CHN2, CHSY3, CIRBP, CKAP4, CKM, CKMT2, CLCNKA, CLCNKB,
CLEC16A, CLIC5, CLIP1, CLIP3, CLK1, CLSTN2, CMTM3, CMYA5, CNKSR3, CNTFR, COA8, COBLL1, COL12A1, COL13A1, COL15A1, COL16A1, COL1A1, COL1A2, COL22A1, COL2A1, COL3A1, COL4A1, COL4A5, COL4A6, COL5A1,
COL5A2, COL6A3, COLEC12, COLGALT2, COLQ, COMMD3, COMMD3-BMI1, CORIN, CORO6, CPE, CPEB2, CPED1, CPS1, CRABP2, CREB3L2, CREB5, CREBRF, CREG1, CRELD1, CRHBP, CRIP1, CRIP2, CRISPLD2, CSAD, CSDC2,
CSRNP1, CTSB, CTSH, CTSL, CTSV, CUEDC1, CUX1, CXCL12, CXCL14, CYBRD1, CYFIP2, CYGB, CYP26B1, DAAM1, DAAM2, DAB2, DACH1, DACT1, DACT3, DAZAP2, DCAF5, DCAF6, DCLK2, DCN, DCTN3,
DDR2, DDX51, DENND1B, DENND5B, DENND6B, DEPP1, DGKI, DHRS9, DIP2B, DISP1, DKK1, DKK3, DLC1, DLK1, DNAAF9, DNAJB2, DNAJB9, DOK4, DPF3, DPY19L4, DSC3, DSP, DSTN, DUSP1, DUSP10,
DUSP28, DUSP3, DUSP5, DVL3, DYNLT3, DYRK4, EDN1, EDN3, EDNRA, EEF1A2, EFEMP2, EFNA1, EFNB2, EFNB3, EGFL6, EGFLAM, EGR1, EGR2, EGR3, EID2B, ELAVL1, ELF1, ELF4, EMILIN2, EMP3,
ENC1, ENDOD1, ENO3, ENTREP1, EPAS1, EPB41L3, EPB41L5, EPHA4, EPM2AIP1, EPS8, ERP27, ESRRG, EVA1A, EXT1, F2R, FAM13B, FAM168A, FAM89A, FAXDC2, FBN2, FBXL2, FBXO11, FBXO32, FGF18, FGF9,
FHL1, FHL2, FHOD3, FILIP1, FILIP1L, FITM1, FJX1, FKBP14, FLNC, FLRT2, FLRT3, FNDC3A, FNDC5, FNIP1, FNIP2, FOS, FOXC1, FOXF1, FOXJ2, FREM1, FREM2, FRMD3, FRMD4A, FRMD6, FRZB,
FSD2, FSTL1, FXYD6, FXYD6P3, FYTTD1, FZD1, GABRP, GADD45A, GADD45B, GALC, GAMT, GARNL3, GAS1, GAS6, GAS7, GASK1B, GATA4, GATA5, GBE1, GBP1, GBP2, GBP3, GCOM1, GEM, GFOD1,
GHR, GJA3, GLIPR1, GLIPR2, GLS, GNG11, GNPDA2, GNS, GOLGA3, GPBAR1, GPC3, GPC6, GPER1, GPNMB, GPR183, GPR37, GPRC5C, GREM1, GRIPAP1, GRK4, GRK5, GSDME, GSN, GSTM1, GSTM2,
GSTM5, GUCY1A1, GYG1, GYPC, H2BC13, HACD1, HAND1, HAND2, HAPLN1, HBEGF, HECW2, HERPUD1, HEY1, HEYL, HLX, HOPX, HOXA5, HOXB2, HOXB4, HOXB5, HOXB7, HOXB8, HOXC4, HOXC6, HOXC8,
HRC, HS6ST2, HSPA12A, HSPA5, HSPB1, HSPB3, HSPB8, ID2, IDS, IFIT1, IFIT1B, IFITM2, IFITM3, IFNAR1, IGDCC4, IGF2, IGFBP3, IGFBP5, IGFBP7, IGSF3, IL10RB, IL11RA, IL13RA1, IL17D, IL18R1,
IL1RAPL1, IL6ST, INKA1, INSIG2, IRF1, IRF2BP2, IRX3, IRX5, ISL1, ISM1, ISOC1, ITFG1, ITGA1, ITGA8, ITGAV, ITGB1BP1, ITPR1, ITPRID2, JPH2, JUNB, KANK1, KANK4, KATNAL1, KCNA5, KCNH6,
KCNIP4, KCNJ8, KCNMA1, KCTD10, KCTD12, KCTD20, KDELR2, KDELR3, KIDINS220, KIF26B, KIFAP3, KLF2, KLF6, KLHDC8B, KLHL22, KLHL24, KLHL41, KRT8, LAMA4, LAMA5, LAMB1, LAMC1, LAMP2, LBH, LCOR,
LDB3, LEF1, LEPR, LEPROT, LGALS3, LGI1, LHFPL6, LIFR, LIMCH1, LIMS2, LIX1, LIX1L, LMNA, LMO2, LOX, LOXL1, LPAR1, LPIN1, LPP, LRATD2, LRCH2, LRP1B, LRP2, LRRC1, LRRC17,
LRRC32, LRRC49, LRRC4C, LRRFIP1, LRRN2, LRRN3, LRRN4, LUM, LURAP1L, LY6H, LYL1, MACROH2A1, MAFF, MAGED1, MAGED2, MAP1A, MAP3K1, MAP3K20, MARF1, MASP1, MATCAP2, MATN2, MB, MBNL1, MBNL2,
MBTPS2, MECOM, MEF2C, MEF2D, MEIS1, MEIS2, MERTK, MFAP4, MGAT3, MGP, MGST3, MID1, MIDEAS, MITF, MLLT11, MME, MMP23B, MN1, MNDA, MOAP1, MPC1, MPPED2, MSRB3, MSX1, MSX2,
MTSS1, MTURN, MVB12B, MXD4, MXRA7, MYADM, MYBPC3, MYBPHL, MYH11, MYH6, MYL3, MYL4, MYL7, MYLK3, MYO18A, MYOF, MYOM1, MYOZ2, MYRF, MYZAP, N4BP2L2, NAB1, NAV1, NCALD, NCAM1,
NCOA1, NCOA6, NCOA7, NDFIP2, NDN, NDNF, NDRG1, NEBL, NEDD9, NEK7, NELL1, NETO2, NEXN, NFE2L2, NFIA, NFIB, NFIC, NFKB1, NFKBIZ, NHERF1, NID2, NIN, NKX2-5, NKX3-2, NME5,
NNT, NOD1, NOX4, NPHP3, NPNT, NPPA, NPPB, NPTN, NPY, NR2F1, NR2F2, NR4A2, NRBP2, NREP, NRP1, NRTN, NTRK2, NUAK1, NXPH2, OAF, OLFML1, OLFML2A, OLR1, OPTN, OSBPL5,
OSBPL9, OSR1, OXR1, P4HA2, PAFAH1B1, PAG1, PALLD, PALM, PALM2AKAP2, PAM, PAPPA, PARM1, PARVA, PBX3, PCDH7, PCOLCE, PDCD4, PDE4D, PDGFC, PDGFD, PDGFRA, PDGFRB, PDK4, PDLIM3, PDLIM5,
PDLIM7, PDZRN4, PEA15, PELO, PENK, PER2, PEX11B, PFKFB3, PFKP, PGAM2, PGM5, PHACTR3, PHF20L1, PHLDB2, PIGH, PIK3IP1, PITX1, PITX2, PJA2, PKIA, PKP2, PLAGL1, PLAT, PLCE1, PLCL1,
PLCXD3, PLD3, PLEKHA6, PLEKHA7, PLN, PLOD2, PLSCR4, PLXNA2, PMEPA1, PMP22, PNKD, POLR2M, PON2, POPDC1, POPDC2, POPDC3, POSTN, PPARGC1A, PPFIA4, PPIC, PPP1R13B, PPP1R15A, PPP1R3C, PPP2R3A, PPP3CC,
PRDM16, PRICKLE1, PRICKLE2, PRKAG2, PRKAR1A, PRKCA, PRKCH, PRKD1, PRNP, PROS1, PRPH, PRRC1, PRRX1, PRSS23, PRSS35, PSD3, PSTPIP2, PTGER4, PTGFRN, PTGR3, PTGS2, PTH1R, PTP4A1, PTPRD, PTPRE,
PTPRM, PURA, PURB, PWWP3B, PYHIN1, PYROXD2, RAB11FIP5, RAB22A, RAB31, RAB32, RAB40A, RAB40AL, RAB40B, RAB7B, RAI1, RALGDS, RANBP6, RARA, RARB, RASD1, RASGRP3, RASSF5, RBFOX2, RBM20, RBM24,
RBP1, RCAN1, RCAN2, RCOR3, RDH10, RECK, REEP1, RELN, RERG, RETREG1, RFTN1, RGCC, RGL1, RGS1, RGS2, RGS4, RGS5, RHOBTB3, RHOC, RILPL1, RIN2, RIOK3, RIPOR1, RNASE4, RND3,
RNF103, RNF14, RNF150, RNF19A, RNF217, ROBO2, RPS23, RPS6KA2, RPS6KA5, RRAGB, RRAS, RSPO2, RSPO3, RTL8A, RTL8B, RTL8C, RUNX1T1, RXRG, RYR2, S100A10, S1PR1, S1PR3, SARAF, SARM1, SBDS,
SC5D, SCARB2, SCHIP1, SCMH1, SCRG1, SEC31A, SELENOM, SELENOP, SEMA3C, SEMA5A, SERINC1, SERPINB2, SERPINE1, SERTAD1, SERTAD2, SERTAD4, SETBP1, SH3BP4, SH3GL3, SH3PXD2A, SH3RF2, SHANK3, SHD, SHROOM4, SIDT2,
SIPA1L2, SIRPA, SLC16A3, SLC1A3, SLC20A2, SLC25A4, SLC30A3, SLC40A1, SLC46A3, SLC47A1, SLC47A2, SLC4A4, SLC6A16, SLC7A7, SLC8A1, SLF2, SLIT2, SLIT3, SLK, SLN, SMAD3, SMAD6, SMAD7, SMARCA1, SMARCD3,
SMOC2, SMPDL3A, SMPX, SMTNL2, SMYD1, SMYD2, SNAI2, SNAP25, SNAP91, SNCAIP, SNTA1, SORBS2, SOX9, SPARC, SPHKAP, SPIRE1, SPOCK1, SPON1, SPRY2, SPTBN1, SRL, SRPX2, SSBP2, SSH2, SST,
ST3GAL1, ST3GAL5, ST6GALNAC3, ST8SIA2, STING1, STK40, STMN2, STX11, SULF1, SULF2, SUN2, SUSD1, SUSD6, SVEP1, SVIL, SYDE1, SYNPO2L, SYTL4, TACC1, TACSTD2, TAGLN, TANC1, TBC1D9, TBX18, TBX2,
TBX3, TCEA3, TCF21, TDO2, TECRL, TEK, TENT5A, TENT5C, TEX2, TFPI, TFPI2, TGFB1I1, TGFB2, TGFB3, TGFBI, TGFBR2, TGFBR3, THBS1, THBS3, THRA, TIMP1, TIMP2, TIMP3, TIPARP, TM4SF1,
TMED5, TMEM163, TMEM17, TMEM178A, TMEM185A, TMEM245, TMEM263, TMEM47, TMEM50B, TMEM71, TMEM88, TMEM98, TMOD1, TMX3, TMX4, TNC, TNFAIP1, TNFAIP3, TNFRSF19, TNFSF4, TNNC1, TNNT2, TP53INP1, TP53INP2, TPD52L1,
TPM1, TPST1, TRAK2, TRH, TRIB1, TRIM44, TRIM55, TRIM8, TSC22D1, TSC22D2, TSHZ1, TSHZ2, TSPAN13, TSPAN18, TSPAN3, TSPAN32, TSPAN5, TSPAN7, TSPAN9, TTC3, TTN, TWIST1, TXNIP, TYRP1, UBA7,
UBE2H, UBE2J1, UBQLNL, UFM1, UNC45B, VASH1, VASN, VCAM1, VEGFB, VEGFC, VGLL4, VIM, VTN, WDR13, WDR33, WDR37, WIPF1, WLS, WNT2, WNT2B, WNT5A, WSB1, WT1, XPNPEP3, XPO4,
XRN1, YAF2, YIPF5, YPEL2, YPEL5, ZBTB20, ZBTB4, ZCCHC24, ZEB2, ZFHX3, ZFHX4, ZFP36, ZFP36L1, ZFPM2, ZFYVE16, ZMAT3, ZMIZ1, ZMYND11, ZNF25, ZNF385B, ZNF395, ZNF436, ZNF467, ZNF503, ZNF521
